Compound: GI261656A
Species: Homo sapiens
Database: Probes & Drugs

Targets (16):
- FYN (FYN proto-oncogene, Src family tyrosine kinase): inhibitor; biochemical pActivity 6.44
- BTK (Bruton tyrosine kinase): inhibitor; biochemical pActivity 5.85
- KSR2 (kinase suppressor of ras 2): biochemical pActivity 5.6
- ABL1 (ABL proto-oncogene 1, non-receptor tyrosine kinase): inhibitor; biochemical pActivity 6.18
- EGFR (epidermal growth factor receptor): inhibitor; biochemical pActivity 5.63
- RIPK2 (receptor interacting serine/threonine kinase 2): inhibitor; biochemical pActivity 7.74
- LCK (LCK proto-oncogene, Src family tyrosine kinase): inhibitor; biochemical pActivity 6.94
- MAP2K5 (mitogen-activated protein kinase kinase 5): inhibitor; biochemical pActivity 7.02
- PTK6 (protein tyrosine kinase 6): inhibitor; biochemical pActivity 6.83
- HCK (HCK proto-oncogene, Src family tyrosine kinase): inhibitor; biochemical pActivity 7.63
- SRC (SRC proto-oncogene, non-receptor tyrosine kinase): inhibitor; biochemical pActivity 6.43
- LYN (LYN proto-oncogene, Src family tyrosine kinase): inhibitor; biochemical pActivity 6.79
- RIPK3 (receptor interacting serine/threonine kinase 3): inhibitor; biochemical pActivity 6.27
- YES1 (YES proto-oncogene 1, Src family tyrosine kinase): inhibitor; biochemical pActivity 7.1
- ERBB3 (erb-b2 receptor tyrosine kinase 3): inhibitor; biochemical pActivity 6.21
- FRK (fyn related Src family tyrosine kinase): inhibitor; biochemical pActivity 6.33
